positive regulation of hematopoietic progenitor cell differentiation (GO:1901534)
Danio rerio, FishEnrichr library GO Biological Process 2018

Set type: genes annotated to a Gene Ontology biological process

Genes (9):
bloc1s2, csf3r, ddx46, myd88, nelfb, nelfe, supt5h, tlr4bb, tnfrsf1b
